# regulation of non-canonical NF-kappaB signal transduction

Organism: Gallus gallus
Source: Gene Ontology annotations
Aspect: biological process
Evidence codes: IBA biological aspect of ancestor; IEA electronic annotation

Any process that modulates the frequency, rate or extent of the non-canonical NF-kappaB signaling cascade.

Genes annotated directly (4):
- AKIP1 (A-kinase interacting protein 1): involved in, IEA
- EDA (ectodysplasin A): involved in, IEA
- PTPN22 (protein tyrosine phosphatase non-receptor type 22): involved in, IBA; IEA
- RASSF2 (Ras association domain family member 2): involved in, IBA

Further genes annotated to more specific terms (35):
A0A8V0XYT6, ACTN4, ADGRG3, ADIPOR1, AGO1, AGO3, APP, C1QTNF3, C1QTNF4, CCN3, CPNE1, CYLD, DAB2IP, EIF2AK2, FBXW11, FOXJ1, HDAC7, IL18R1, LAPTM5, LRRC19, MKRN2, MYD88, NLRC3, NOD1, PDCD4,
PHB2, PPM1B, SASH1, TCIM, TNFRSF11A, TNFSF11, TRAF1, TRIM55, UACA, ZC3H12A

Identifier: GO:1901222
Synonyms: regulation of NIK/NF-kappaB cascade; regulation of NIK/NF-kappaB signaling; regulation of non-canonical NF-KB signaling; regulation of noncanonical NF-kappaB signaling; regulation of noncanonical nuclear factor kappaB (NF-kappaB) pathway
Parent terms: is a regulation of intracellular signal transduction
Regulates: regulates non-canonical NF-kappaB signal transduction
Child terms with annotated genes: negative regulation of non-canonical NF-kappaB signal transduction (17); positive regulation of non-canonical NF-kappaB signal transduction (19)
